GO0030104 water homeostasis
Rattus norvegicus, miEAA, miRWalk GO mature

microRNAs (9):
rno-miR-320-3p, rno-miR-1-3p, rno-miR-99a-5p, rno-miR-100-5p, rno-miR-383-5p, rno-miR-223-3p, rno-miR-30a-3p, rno-miR-206-3p, rno-miR-99b-5p
